Curated Gene Ontology annotations of one organism
Evidence codes: IDA direct assay; IPI physical interaction; ISS sequence or structural similarity

symbiont-mediated evasion of host immune response (biological process, GO:0042783)
- endoS2 (Endo-beta-N-acetylglucosaminidase EndoS2): involved in, IDA PMID:23865566

calcium ion binding (molecular function, GO:0005509)
- endoS2: enables, IDA PMID:30937380

mannosyl-glycoprotein endo-beta-N-acetylglucosaminidase activity (molecular function, GO:0033925)
- endoS2: enables, IDA PMID:26156869; enables, IDA PMID:30937380; enables, IDA (has input UniProtKB:P02763; has input UniProtKB:P01857; has input UniProtKB:P01859; has input UniProtKB:P01860; has input UniProtKB:P01861) PMID:23865566

protein binding (molecular function, GO:0005515)
- ennX (Virulence factor-related M protein): enables, IPI with UniProtKB:P08603 PMID:18627465

host extracellular region (cellular component, GO:0043655)
- endoS2: located in, ISS

Organism: Streptococcus pyogenes serotype M49
